PMC10970410__F12
Homo sapiens, Harmonizome dataset PFOCR Pathway Figure Associations 2024

LncRNAs potentially involved in the immaturity-stemness regulation processes in the human keratinocyte lineage (Pathway Figure Optical Character Recognition, )

Study: PMC10970410
Link: https://pfocr.wikipathways.org/figures/PMC10970410__F12.html
Set type: pathway
Association: protein-pathway associations extracted from figures in published literature
Measurement: association by literature curation

Genes (8):
FGF7 GDNF KLF4 SMAD6 WNT5B REL BAMBI BDNF
